# autosomal recessive intellectual developmental disorder 53

Organism: Rattus norvegicus
Source: Rat Genome Database disease ontology annotations
Evidence codes: ISO sequence orthology

A neurodevelopmental disorder characterized by severely delayed psychomotor development, hypotonia apparent since infancy, and early-onset seizures in most patients.

Genes annotated directly (2):
- Gtpbp3 (GTP binding protein 3): ISO from ClinVar PMID:25741868
- Pigg (phosphatidylinositol glycan anchor biosynthesis, class G): ISO from OMIM; ISO from ClinVar PMID:16199547

Identifier: DOID:9005541
Synonyms: glycosylphosphatidylinositol biosynthesis defect 13; GPIBD13; intellectual developmental disorder, autosomal recessive 53; INTELLECTUAL DISABILITY, AUTOSOMAL RECESSIVE 53; Mental Retardation, Autosomal Recessive 53; MRT53
Parent terms: is a autosomal recessive intellectual developmental disorder; is a Glycosylphosphatidylinositol Deficiency
